GO term: ADP-sugar pyrophosphatase activity
Species: Homo sapiens
Database: Gene Ontology annotations
Description: Catalysis of the reaction: ADP-sugar + H2O = AMP + alpha-D-aldose 1-phosphate.
Identifier: GO:0019144
Synonyms: ADP-sugar diphosphatase activity
Parent terms: is a pyrophosphatase activity
Child terms with annotated genes: ADP-glucose pyrophosphatase activity (1)
Aspect: molecular function
Evidence codes: IDA direct assay; NAS non-traceable author statement

Genes annotated directly (2):
- NUDT5 (nudix hydrolase 5): enables, IDA PMID:10567213; IDA PMID:18462755
- NUDT9 (nudix hydrolase 9): enables, NAS PMID:11385575

Further genes annotated to more specific terms (1):
- NUDT14 (nudix hydrolase 14)
